generalized epilepsy with febrile seizures plus
Xenopus tropicalis, Alliance of Genome Resources disease annotations

An generalized epilepsy that is characterized by febrile seizures often with accessory afebrile generalized tonic-clonic seizures with childhood onset.

Identifier: DOID:0060170
Synonyms: GEFS+
Parent terms: is a Febrile Seizures; is a Idiopathic Generalized Epilepsy
Child terms with annotated genes: generalized epilepsy with febrile seizures plus 2 (6); generalized epilepsy with febrile seizures plus 10 (1); generalized epilepsy with febrile seizures plus 9 (1); generalized epilepsy with febrile seizures plus 1 (1)
Evidence codes: IEA electronic annotation

Associated genes (10):
- gabrd (gamma-aminobutyric acid (GABA) A receptor, delta): implicated via orthology, IEA based on GABRD (Hsa)
- gabrg2 (gamma-aminobutyric acid (GABA) A receptor, gamma 2): implicated via orthology, IEA based on Gabrg2 (Mmu)
- scn1a (sodium channel, voltage gated, type I alpha subunit): implicated via orthology, IEA based on SCN1A (Hsa), Scn1a (Mmu), para (Dme)
- scn1b (sodium channel, voltage gated, type I beta subunit): implicated via orthology, IEA based on Scn1b (Mmu)
- scn2a (sodium channel, voltage gated, type II alpha subunit): implicated via orthology, IEA based on para (Dme)
- scn3a (sodium channel, voltage gated, type III alpha subunit): implicated via orthology, IEA based on para (Dme)
- scn4a (sodium channel, voltage gated, type IV alpha subunit): implicated via orthology, IEA based on para (Dme)
- scn5a (sodium channel, voltage gated, type V alpha subunit): implicated via orthology, IEA based on para (Dme)
- scn8a (sodium channel, voltage gated, type VIII alpha subunit): implicated via orthology, IEA based on para (Dme)
- slc32a1 (solute carrier family 32 member 1): implicated via orthology, IEA based on SLC32A1 (Hsa)

Further genes annotated to more specific terms (2):
- hcn1 (hyperpolarization activated cyclic nucleotide gated potassium channel 1)
- stx1b (syntaxin 1B)
